Kinase: PLK3 (polo like kinase 3)
Species: Homo sapiens
Database: KEA3, STRING library
Content: functional partners from STRING

Associated proteins (1582):
A1BG-AS1, AAK1, AARS1, AARS2, ABR, ABTB1, ACTA1, ACTA2, ACTB, ACTC1, ACTG1, ACTG2, ACTL7B, ADAM12, ADAM19, ADAM33, ADAM8, ADCK5, AEN, AFG2A, AFG2B, AGXT, AHSA1, AKIRIN2, ALAS2,
ALB, AMN1, ANAPC1, ANAPC10, ANAPC11, ANAPC2, ANAPC4, ANK1, ANK2, ANK3, ANKAR, ANKDD1A, ANKDD1B, ANKEF1, ANKFY1, ANKHD1, ANKLE1, ANKMY2, ANKRA2, ANKRD1, ANKRD10, ANKRD16, ANKRD17, ANKRD18A, ANKRD18B,
ANKRD2, ANKRD20A1, ANKRD20A2P, ANKRD20A3P, ANKRD20A4P, ANKRD22, ANKRD23, ANKRD24, ANKRD26, ANKRD27, ANKRD28, ANKRD29, ANKRD30A, ANKRD30B, ANKRD30BL, ANKRD35, ANKRD36, ANKRD36B, ANKRD36C, ANKRD37, ANKRD39, ANKRD42, ANKRD44, ANKRD46, ANKRD49,
ANKRD50, ANKRD52, ANKRD53, ANKRD54, ANKRD55, ANKRD6, ANKRD60, ANKRD61, ANKRD62, ANKRD63, ANKRD65, ANKRD66, ANKRD7, ANKRD9, ANKS1A, ANKS1B, ANKS3, ANKS4B, ANKS6, ANLN, ANP32A, ANXA5, APEX1, APOB, APPBP2,
ARF1, ARF3, ARF4, ARF5, ARF6, ARHGAP11A, ARHGAP11B, ARHGAP12, ARHGAP15, ARHGAP19, ARHGAP27, ARHGAP32, ARHGAP9, ARHGEF28, ARID3A, ARL1, ARL10, ARL11, ARL13B, ARL14, ARL15, ARL16, ARL17A, ARL17B, ARL3,
ARL4A, ARL4C, ARL4D, ARL5A, ARL5B, ARL5C, ARL6, ARL8A, ARL8B, ARL9, ARNT, ARPP19, ASB1, ASB10, ASB11, ASB12, ASB13, ASB14, ASB15, ASB16, ASB18, ASB2, ASB3, ASB4, ASB5,
ASB6, ASB7, ASB8, ASB9, ASF1A, ASF1B, ASPM, ASPN, ASZ1, ATAD1, ATAD2B, ATF3, ATM, ATP8B2, ATR, AURKA, AURKB, AURKC, BARD1, BAZ1A, BAZ1B, BBC3, BBS4, BCL2L1, BCL3,
BCR, BGN, BICD1, BICD2, BIRC3, BIRC5, BIRC6, BIVM-ERCC5, BLM, BMI1, BNIP3L, BORA, BPTF, BRCA1, BRCA2, BRD4, BRF1, BRSK1, BRSK2, BRWD1, BRWD3, BTG2, BTRC, BUB1, BUB1B,
BUB1B-PAK6, BUB3, CACUL1, CALM1, CALM3, CAPRIN1, CASKIN1, CASKIN2, CASP2, CASP3, CASP8, CCDC138, CCDC144A, CCN1, CCNA1, CCNA2, CCNB1, CCNB2, CCNB3, CCND1, CCND2, CCND3, CCNE1, CCNE2, CCNF,
CCNG1, CCNG2, CCNH, CCNI, CCNI2, CCNJL, CCNK, CCNO, CCNP, CCNT1, CCNT2, CCP110, CD209, CDA, CDC14A, CDC14B, CDC16, CDC20, CDC20B, CDC23, CDC25A, CDC25B, CDC25C, CDC27, CDC34,
CDC37, CDC37L1, CDC42, CDC45, CDC5L, CDC6, CDC7, CDCA3, CDCA5, CDCA7, CDCA8, CDK1, CDK14, CDK15, CDK16, CDK17, CDK18, CDK2, CDK3, CDK4, CDK5RAP1, CDK5RAP2, CDK6, CDKN1A, CDKN2A,
CDKN2B, CDKN2C, CDKN2D, CDKN3, CDT1, CENPA, CENPE, CENPF, CENPK, CENPM, CENPT, CENPU, CENPW, CEP135, CEP152, CEP295, CEP295NL, CEP63, CEP97, CETN1, CETN2, CETN3, CFAP44, CHAF1B, CHEK1,
CHEK2, CHFR, CHMP6, CHRNA1, CHRNA10, CHRNA2, CHRNA3, CHRNA4, CHRNA5, CHRNA6, CHRNA9, CHRNB1, CHRNB2, CHRNB3, CHRNB4, CHRND, CHRNE, CHRNG, CIB1, CIB2, CIB3, CIB4, CKAP2, CKAP5, CKS1B,
CKS2, CLASP1, CLASP2, CLDN23, CLEC4M, CLIP4, CLK1, CLK2, CLK3, CLK4, CLMP, CLSPN, CLUH, CNTRL, COL22A1, COL28A1, COL2A1, COL7A1, COL9A2, COP1, CPAP, CPLANE2, CRACR2A, CRB1, CRB2,
CREBBP, CRISP2, CRISP3, CRLF1, CSRNP1, CSRP1, CSRP2, CTDP1, CTR9, CTSS, CTSZ, CTTNBP2, CUL1, CUL3, CYTH3, CYTH4, DARS2, DBF4, DBF4B, DCLRE1B, DCTN3, DCTN4, DDB2, DDIT3, DDIT4,
DDX11, DDX39A, DDX39B, DDX6, DDX60, DDX60L, DHFR2, DIRAS1, DIRAS2, DIRAS3, DLGAP5, DLL3, DMC1, DMWD, DNA2, DNAAF1, DNAAF11, DNAAF4, DNAH8, DNAI3, DNAI4, DNAJA1, DNAJC21, DNAJC27, DNAJC6,
DNAL1, DONSON, DRAM1, DRC11, DRC11L, DRC3, DRC4, DSCC1, DUSP1, DUSP10, DUSP12, DUSP13B, DUSP14, DUSP15, DUSP16, DUSP18, DUSP19, DUSP2, DUSP21, DUSP22, DUSP23, DUSP26, DUSP28, DUSP29, DUSP3,
DUSP4, DUSP5, DUSP6, DUSP7, DUSP8, DUSP9, DUT, DYNLT1, DYRK1A, DYRK1B, DYRK2, DYRK3, DYRK4, E2F2, E2F3, E2F4, E2F5, E2F8, ECM2, ECT2, ECT2L, EFEMP2, EGFL7, EGFL8, EGR1,
EGR2, EHMT1, EHMT2, EIF3F, ELOC, EME1, EML1, EML2, EML3, EML4, EML5, EML6, ENC1, EP300, EPM2A, ERAS, ERCC4, ERCC5, ESCO1, ESCO2, ESPL1, ESPN, ESPNL, ESR1, ETF1,
ETS1, ETS2, EXD2, EXO1, EZH2, F12, FAN1, FANCD2, FANCI, FANCM, FANK1, FBLN1, FBLN2, FBLN5, FBN1, FBN2, FBN3, FBXL12, FBXL13, FBXL14, FBXL15, FBXL16, FBXL17, FBXL19, FBXL22,
FBXL3, FBXL4, FBXL6, FBXL7, FBXL9P, FBXO22, FBXO39, FBXO43, FBXO5, FBXW11, FBXW5, FBXW7, FCHO1, FCHO2, FDXR, FEM1A, FEM1B, FEM1C, FEN1, FIGN, FIGNL1, FKBPL, FMN2, FMNL1, FOS,
FOSB, FOXI1, FOXI3, FOXK1, FOXK2, FOXM1, FOXN3, FOXN4, FOXO1, FOXO3, FOXP1, FOXP2, FOXP3, FOXP4, FOXS1, FTH1, FZR1, G0S2, G2E3, GABBR1, GABPB1, GABPB2, GADD45A, GADD45B, GADD45G,
GAK, GALK2, GAPDH, GAPVD1, GAS7, GBA2, GCFC2, GCNA, GDF15, GEM, GEN1, GFRAL, GIMAP8, GINS2, GMNN, GNB1L, GOLGA3, GOLGB1, GORASP1, GORASP2, GPN2, GRK5, GRSF1, GRTP1, GTF2H5,
GTF2IRD2, GTSE1, H2AX, H2AZ1, H2AZ2, H3-7, HABP2, HACE1, HAS1, HAS2, HAS3, HASPIN, HAUS2, HAUS6, HEMGN, HERC1, HEY1, HEY2, HGFAC, HIF1A, HINFP, HIPK1, HIPK2, HIPK3, HIPK4,
HLCS, HMCN2, HNRNPF, HOMER1, HOMER2, HOOK2, HORMAD1, HORMAD2, HPGDS, HPN, HRAS, HSP90AA1, HSP90AB1, HSP90B1, HSPA1A, HSPA1B, HSPA1L, HSPA2, HSPA4, HSPA8, HTR3A, HTR3B, HTR3C, HTR3D, HTR3E,
HUS1, IER3, IER5, IFI35, IFIH1, IFIT1, IFIT1B, IFIT2, IFIT3, IFIT5, IFT122, IFT80, IFT88, IL17RA, IL1RAPL2, ILK, ILKAP, IMMT, INCENP, INS, INTU, INVS, IPO4, IQGAP1, IQGAP2,
IQGAP3, IRF1, IRF2BPL, ITGB3BP, ITPKB, JAG1, JAG2, JUN, KANK1, KANK2, KANK3, KANK4, KAT2B, KCTD21, KDM2A, KDM2B, KDM5A, KDM5B, KDM5C, KDM6A, KDM6B, KIDINS220, KIF11, KIF12, KIF13A,
KIF13B, KIF14, KIF15, KIF16B, KIF17, KIF18A, KIF18B, KIF19, KIF1A, KIF1B, KIF1C, KIF20A, KIF20B, KIF21A, KIF21B, KIF22, KIF23, KIF24, KIF25, KIF26A, KIF26B, KIF27, KIF2A, KIF2B, KIF2C,
KIF3A, KIF3B, KIF3C, KIF4A, KIF4B, KIF5A, KIF5B, KIF5C, KIF6, KIF7, KIF9, KIFC1, KIFC2, KIFC3, KIT, KLC1, KLC2, KLC3, KLC4, KLHDC7A, KLHL2, KLHL3, KMT5B, KNTC1, KPNA1,
KPNA2, KPNA3, KPNA4, KPNA5, KPNA6, KPNA7, KRAS, KSR1, L3MBTL2, LCE1D, LGALS2, LGALS8, LIG1, LIG4, LIN54, LIN9, LINGO2, LMNA, LMNB1, LONRF2, LONRF3, LRGUK, LRIG1, LRIG2, LRIG3,
LRIT2, LRP3, LRR1, LRRC17, LRRC23, LRRC43, LRRC45, LRRC46, LRRC49, LRRC56, LRRC61, LRRC9, LRRCC1, LRRIQ1, LRRIQ3, LRRK2, LSM14A, LSM14B, LSM5, LSP1, LYZL4, MAD2L1, MAD2L1BP, MAEL, MAGI1,
MAGI2, MAGI3, MAP2K1, MAP2K3, MAP2K6, MAP3K1, MAP3K14, MAP3K19, MAP3K2, MAP3K3, MAP4, MAPK1, MAST1, MAST2, MAST3, MAST4, MASTL, MATN2, MATN4, MAU2, MAVS, MBTD1, MCM10, MCM2, MCM3,
MCM4, MCM5, MCM6, MCM7, MCM8, MCM9, MCMDC2, MDC1, MDM2, MDM4, MED8, MELK, MFSD8, MIB1, MIB2, MIDEAS, MINPP1, MIS18BP1, MKI67, MLLT11, MOB1A, MOB1B, MOB2, MOB3A, MOB3B,
MOB3C, MORN1, MPHOSPH10, MPHOSPH8, MRAS, MS4A8, MSH2, MSH3, MSH4, MSH6, MTPN, MUS81, MUTYH, MYBL1, MYBL2, MYC, MYCBP2, MYH1, MYH10, MYH11, MYH13, MYH14, MYH15, MYH2, MYH3,
MYH4, MYH6, MYH7, MYH7B, MYH8, MYH9, MYO16, MYO18A, MYO18B, MYO1F, MYO5A, MYO5B, MYO5C, MYO9A, MYO9B, MYT1, NASP, NBR1, NCAPD2, NCAPD3, NCAPG, NCAPG2, NCAPH, NCAPH2, NCBP1,
NCOA5, NDC80, NDRG1, NEK10, NEK11, NEK8, NEK9, NELFB, NELFCD, NFKB1, NFKB2, NFKBIA, NFKBIB, NFKBID, NFKBIE, NFKBIZ, NHLH2, NINL, NIPBL, NKPD1, NME1-NME2, NME2, NMI, NMRAL1, NOTCH1,
NOTCH2, NOTCH2NLA, NOTCH3, NOTCH4, NPHP3, NR4A1, NR4A2, NR5A2, NRARP, NRAS, NSD1, NSD2, NSD3, NSF, NUDC, NUDT12, NUF2, NUMB, NUMBL, NUP107, NUP153, NUP155, NUP35, NUP62, NUP62CL,
NUP98, NUSAP1, NVL, NWD1, NWD2, NXF1, NXF2, NXF2B, NXF3, NXF5, OCA2, ODAD4, OGT, OR11A1, ORC1, ORC2, ORC3, ORC4, ORC5, OTUD7B, OXSM, PAK1, PAK2, PAK3, PAK4,
PAK5, PARP1, PARP14, PARPBP, PASK, PAXIP1, PBK, PBRM1, PCBP1, PCBP2, PCBP3, PCBP4, PCDHB6, PCF11, PCM1, PCNA, PCNT, PDE10A, PDE11A, PDE2A, PDE4A, PDE4B, PDE4C, PDE4D, PDE4DIP,
PDE5A, PDE6A, PDE6B, PDE6C, PDE7A, PDE7B, PDE9A, PDS5A, PDS5B, PEF1, PEX1, PEX6, PGC, PHIP, PHOSPHO2, PIAS1, PIAS2, PIAS3, PIAS4, PIDD1, PIF1, PIN1, PKMYT1, PLK4, PLK5,
PMAIP1, POC1A, POC1B, POLA1, POLA2, POLD1, POLD2, POLE, POLE2, POLR1F, POLR2B, POTEE, POTEF, POTEI, POTEJ, POU2F1, PP2D1, PPEF1, PPEF2, PPIE, PPM1A, PPM1D, PPM1E, PPM1F, PPM1K,
PPM1L, PPP1CA, PPP1CB, PPP1CC, PPP1R12A, PPP1R12B, PPP1R12C, PPP1R15A, PPP1R16A, PPP1R16B, PPP1R27, PPP1R7, PPP2CA, PPP2CB, PPP2R1B, PPP2R2A, PPP2R2B, PPP2R2C, PPP2R2D, PPP2R5A, PPP3CA, PPP3CB, PPP3CC, PPP4C, PPP4R4,
PPP5C, PPP5D1P, PPP6C, PQBP1, PRC1, PRDX1, PRIM1, PRKAR1B, PRKDC, PRMT5, PRNP, PRP4K, PRPF19, PRRC2A, PRRC2B, PSMC6, PSMD10, PSTPIP1, PSTPIP2, PTEN, PTGS2, PTPA, PTPDC1, PTPN12, PTPRC,
PTTG1, PTTG2, QRSL1, RAB10, RAB11A, RAB11B, RAB12, RAB13, RAB14, RAB15, RAB25, RAB28, RAB2A, RAB2B, RAB39A, RAB39B, RAB40A, RAB40AL, RAB40B, RAB40C, RAB42, RAB44, RAB4A, RAB4B, RAB8A,
RAB8B, RABGAP1, RABGAP1L, RABGEF1, RABL2A, RABL2B, RAC1, RAC2, RAC3, RACGAP1, RAD1, RAD18, RAD21, RAD21L1, RAD50, RAD51, RAD51B, RAD51C, RAD51D, RAD52, RAD54B, RAD54L, RAF1, RAI1, RAI14,
RALA, RALB, RAP1A, RAP1B, RAP2A, RAP2B, RAP2C, RAPGEF5, RASD1, RASD2, RASEF, RASGRF1, RASGRP1, RASGRP3, RASL10A, RASL10B, RASL11A, RASL11B, RASL12, RASSF4, RB1, RBBP4, RBBP7, RBBP8, RBL1,
RBL2, RBX1, RCC1, RCC2, RCHY1, REC8, RECQL, RECQL4, RECQL5, RELB, REM1, REM2, RERG, RERGL, REV3L, RFC3, RFC4, RFC5, RFTN2, RFX5, RFXANK, RGCC, RGS1, RHEB, RHEBL1,
RHOA, RHOB, RHOBTB1, RHOBTB2, RHOBTB3, RHOC, RHOD, RHOF, RHOG, RHOH, RHOJ, RHOQ, RHOT1, RHOT2, RHOU, RHOV, RIGI, RIOK2, RIPK4, RIT1, RIT2, RMI1, RNASEL, RND1, RND2,
RND3, RNF141, RNF183, RNF8, RP1L1, RPA1, RPAP2, RPAP3, RPS27A, RPS27L, RPS6KA2, RPTOR, RRAD, RRAS, RRAS2, RRM1, RRM2, RRM2B, SASS6, SCCPDH, SCGN, SCYL1, SDHA, SDHC, SEBOX,
SEC14L5, SEH1L, SENP1, SENP2, SENP3, SENP5, SENP6, SENP7, SEPTIN1, SEPTIN10, SEPTIN11, SEPTIN12, SEPTIN14, SEPTIN2, SEPTIN3, SEPTIN4, SEPTIN5, SEPTIN6, SEPTIN7, SEPTIN8, SEPTIN9, SESN1, SESN2, SETMAR, SFI1,
SFRP4, SFXN2, SGIP1, SGO1, SGO2, SGSM1, SGSM2, SGSM3, SGTA, SGTB, SHANK1, SHANK2, SIRT1, SIRT5, SIRT7, SKA3, SKP1, SKP2, SLBP, SLC10A6, SLC12A4, SLC25A22, SLC25A25, SLC2A10, SLC2A12,
SLC2A13, SLC2A6, SLC2A8, SLF1, SLITRK2, SLMAP, SLX1A, SLX1B, SMC1A, SMC1B, SMC2, SMC3, SMC4, SMC5, SMC6, SNCA, SNCAIP, SNCB, SND1, SNED1, SNRNP70, SNRPA1, SNRPE, SPAG1, SPAG4,
SPAG6, SPAST, SPDL1, SPO11, SQSTM1, SRF, SRSF1, SSH1, SSH2, SSH3, SSU72, STAG1, STAG2, STAG3, STARD9, STAT3, STIP1, STK10, STK38, STK38L, STMN1, STYX, STYXL1, STYXL2, SUGT1,
SUMO1, SUMO2, SUN1, SUN2, SUN3, SUN5, SUSD6, SUV39H1, SUV39H2, TAB1, TACC3, TAF4, TAF4B, TAF5, TAF5L, TAF9, TANC1, TANC2, TBC1D10A, TBC1D10B, TBC1D10C, TBC1D12, TBC1D13, TBC1D14, TBC1D15,
TBC1D16, TBC1D17, TBC1D2, TBC1D21, TBC1D25, TBC1D26, TBC1D28, TBC1D29P, TBC1D2B, TBC1D3, TBC1D30, TBC1D3B, TBC1D3D, TBC1D3F, TBC1D3G, TBC1D3H, TBC1D3K, TBC1D3L, TBC1D5, TBC1D8, TBC1D8B, TBC1D9, TBC1D9B, TBCCD1, TBL1X,
TBL1XR1, TBL2, TBP, TCP10L2, TCP10L3, TDRD5, TDRP, TEN1-CDK3, TENT2, TEP1, TESMIN, TGFB1, THAP2, THSD1, TIMELESS, TK1, TLR1, TLR10, TLR2, TLR3, TLR4, TLR5, TLR6, TLR7, TLR8,
TLR9, TMEM250, TMTC1, TMTC2, TMTC3, TMTC4, TNF, TNFAIP3, TNFRSF10B, TNFRSF10C, TNKS, TNKS2, TNNT1, TNPO1, TNPO2, TNPO3, TNS1, TNS2, TNS3, TNS4, TOMM34, TONSL, TOP2A, TOP2B, TOP3A,
TOPORS, TP53, TP53BP1, TP53I3, TP53INP1, TP73, TPST1, TPST2, TPT1, TPTE, TPTE2, TPX2, TRAP1, TRAPPC9, TRERF1, TRIAP1, TRIM23, TRIM5, TRIP12, TRIP13, TRPA1, TSC22D2, TSG101, TTC12, TTC16,
TTC19, TTC24, TTC28, TTC31, TTC32, TTC33, TTC4, TTC8, TTK, TUBA1A, TUBA1B, TUBA1C, TUBA3C, TUBA3D, TUBA3E, TUBA4A, TUBA8, TUBAL3, TUBB, TUBB1, TUBB2A, TUBB2B, TUBB4A, TUBB4B, TUBB6,
TUBB8, TUBB8B, TUBD1, TUBE1, TUBG1, TUBG2, TUBGCP2, TUBGCP3, TUBGCP6, TXNRD1, TYMS, UACA, UBE2A, UBE2B, UBE2C, UBE2D1, UBE2D2, UBE2D3, UBE2D4, UBE2E1, UBE2E2, UBE2E3, UBE2G1, UBE2I, UBE2J1,
UBE2K, UBE2L3, UBE2L6, UBE2N, UBE2O, UBE2R2, UBE2S, UBE2T, UBE2U, UBE2W, UBE2Z, UEVLD, USH1G, USP11, USP19, USP25, USP28, USP46, USP48, USP6, USP6NL, USP7, VCP, VCPIP1, VPS13A,
VPS13C, VRK1, VWA1, VWA5B2, VWCE, WAPL, WDFY1, WDFY2, WDHD1, WDR17, WDR18, WDR20, WDR33, WDR37, WDR38, WDR5, WDR59, WDR64, WDR77, WDR90, WEE1, WEE2, WFDC2, WIPF3, WNT1,
WNT10A, WNT10B, WNT11, WNT2B, WNT9B, WRN, XPA, XPO1, XRCC3, XRN2, YWHAH, ZACN, ZC3H12A, ZC3HC1, ZFC3H1, ZFP36, ZFP36L1, ZFP36L2, ZFYVE16, ZNF302, ZNF33A, ZNF423, ZNF449, ZNF521, ZNF541,
ZNF621, ZNF655, ZNF697, ZNF761, ZNF79, ZSCAN20, ZWILCH
